Organism: Mus musculus
Source: SMPDB, Enrichment Map gene sets
Note: members projected from human orthologs

Genes (1):
- Ace (angiotensin I converting enzyme)

Pathway: Moexipril Metabolism Pathway
Identifier: SMP0000595
